GO term: nitrate metabolic process
Species: Gallus gallus
Database: Gene Ontology annotations
Description: The chemical reactions and pathways involving nitrates, inorganic or organic salts and esters of nitric acid.
Identifier: GO:0042126
Synonyms: nitrate metabolism
Parent terms: is a oxoacid metabolic process; is a reactive nitrogen species metabolic process
Aspect: biological process
Evidence codes: IBA biological aspect of ancestor; IEA electronic annotation

Genes annotated directly (1):
- MTARC1 (mitochondrial amidoxime reducing component 1): involved in, IBA; IEA
